Cell type: Intestinal cell, Biliary tract, Intraductal papillary neoplasm
Species: Homo sapiens
Database: CellMarker 2.0
Papers: Targeted next-generation sequencing identifies distinct clinicopathologic and molecular entities of intraductal papillary neoplasms of the bile duct. Modern pathology : an official journal of the United States and Canadian Academy 2019 (PMID 31231124)
Tissue: Biliary tract
Condition: Intraductal papillary neoplasm

Marker genes (3):
- KRT20 (keratin 20): reported as CK20; experiment (PMID 31231124)
- CDX2 (caudal type homeobox 2): experiment (PMID 31231124)
- MUC2 (mucin 2, oligomeric mucus/gel-forming): experiment (PMID 31231124)
